Disease: Adult Teratoma
Species: Homo sapiens
Database: DisGeNET, all sources
UMLS: C1368898
Class: Neoplastic Process

Score below 0.1, mostly text-mined (93):
- ATN1 (atrophin 1)
- IGHV1-12 (immunoglobulin heavy variable 1-12 (pseudogene))
- NANOG (Nanog homeobox)
- POU5F1 (POU class 5 homeobox 1)
- KLF4 (KLF transcription factor 4)
- POU5F1P3 (POU class 5 homeobox 1 pseudogene 3)
- POU5F1P4 (POU class 5 homeobox 1 pseudogene 4)
- BMP2 (bone morphogenetic protein 2)
- DMRT1 (doublesex and mab-3 related transcription factor 1)
- GRN (granulin precursor)
- HDAC1 (histone deacetylase 1)
- MYC (MYC proto-oncogene, bHLH transcription factor)
- PSMD10 (proteasome 26S subunit, non-ATPase 10)
- SOX2 (SRY-box transcription factor 2)
- DND1 (DND microRNA-mediated repression inhibitor 1)
- AFP (alpha fetoprotein)
- NR0B1 (nuclear receptor subfamily 0 group B member 1)
- ALPP (alkaline phosphatase, placental)
- ALPG (alkaline phosphatase, germ cell)
- AR (androgen receptor)
- ATM (ATM serine/threonine kinase)
- CALD1 (caldesmon 1)
- CDK1 (cyclin dependent kinase 1)
- CDH1 (cadherin 1)
- CDKN2B (cyclin dependent kinase inhibitor 2B)
- CDX2 (caudal type homeobox 2)
- CSE1L (chromosome segregation 1 like)
- CTNNB1 (catenin beta 1)
- DHCR24 (24-dehydrocholesterol reductase)
- ELF4 (E74 like ETS transcription factor 4)
- ERCC1 (ERCC excision repair 1, endonuclease non-catalytic subunit)
- GPC4 (glypican 4)
- FGF2 (fibroblast growth factor 2)
- FMOD (fibromodulin)
- NR5A1 (nuclear receptor subfamily 5 group A member 1)
- GABPA (GA binding protein transcription factor subunit alpha)
- GATA2 (GATA binding protein 2)
- GDNF (glial cell derived neurotrophic factor)
- GFRA1 (GDNF family receptor alpha 1)
- GSTP1 (glutathione S-transferase pi 1)
- MNX1 (motor neuron and pancreas homeobox 1)
- HMGA1 (high mobility group AT-hook 1)
- KRAS (KRas proto-oncogene, GTPase)
- LNPEP (leucyl and cystinyl aminopeptidase)
- MCL1 (MCL1 apoptosis regulator, BCL2 family member)
- MEFV (MEFV innate immunity regulator, pyrin)
- MMP9 (matrix metallopeptidase 9)
- NFE2L2 (NFE2 like bZIP transcription factor 2)
- NHS (NHS actin remodeling regulator)
- PTEN (phosphatase and tensin homolog)
- RB1 (RB transcriptional corepressor 1)
- RPE65 (retinoid isomerohydrolase RPE65)
- SNAI1 (snail family transcriptional repressor 1)
- SRY (sex determining region Y)
- ZEB1 (zinc finger E-box binding homeobox 1)
- TCF12 (transcription factor 12)
- TFAP2C (transcription factor AP-2 gamma)
- TIMP1 (TIMP metallopeptidase inhibitor 1)
- TP53 (tumor protein p53)
- XIST (X inactive specific transcript)
- HMGA2 (high mobility group AT-hook 2)
- GFI1B (growth factor independent 1B transcriptional repressor)
- UTF1 (undifferentiated embryonic cell transcription factor 1)
- CREG1 (cellular repressor of E1A stimulated genes 1)
- MBD2 (methyl-CpG binding domain protein 2)
- PRPF4 (pre-mRNA splicing tri-snRNP complex factor PRPF4)
- NOG (noggin)
- PLAA (phospholipase A2 activating protein)
- KAT5 (lysine acetyltransferase 5)
- GADD45G (growth arrest and DNA damage inducible gamma)
- CRIPTOP6 (CRIPTO pseudogene 6)
- MESD (mesoderm development LRP chaperone)
- CBX5 (chromobox 5)
- DNMT3L (DNA methyltransferase 3 like)
- GMNN (geminin DNA replication inhibitor)
- DCDC2 (doublecortin domain containing 2)
- CHD7 (chromodomain helicase DNA binding protein 7)
- REXO1 (RNA exonuclease 1 homolog)
- LSM2 (LSM2 homolog, U6 small nuclear RNA and mRNA degradation associated)
- GAS5 (growth arrest specific 5)
- FSD1 (fibronectin type III and SPRY domain containing 1)
- LIN28A (lin-28 RNA binding posttranscriptional regulator A)
- METTL8 (methyltransferase 8, tRNA N3-cytidine)
- ASXL3 (ASXL transcriptional regulator 3)
- ITFG1 (integrin alpha FG-GAP repeat containing 1)
- FSD1L (fibronectin type III and SPRY domain containing 1 like)
- ZFP42 (ZFP42 zinc finger protein)
- TIPRL (TOR signaling pathway regulator)
- NANOS3 (nanos C2HC-type zinc finger 3)
- MIR367 (microRNA 367)
- MIR373 (microRNA 373)
- CHAC2 (ChaC glutathione specific gamma-glutamylcyclotransferase 2)
- MIR375 (microRNA 375)
